Organism: Drosophila melanogaster
Source: Gene Ontology annotations
Aspect: molecular function
Evidence codes: ISM sequence model

Genes annotated directly (2):
- tRNA:Val-TAC-1-1 (transfer RNA:Valine-TAC 1-1): enables, ISM PMID:26673694
- tRNA:Val-TAC-1-2 (transfer RNA:Valine-TAC 1-2): enables, ISM PMID:26673694

GO term: GUA codon-amino acid adaptor activity
A triplet codon-amino acid adaptor activity that recognizes a GUA codon.
Identifier: GO:0033451
Synonyms: GTA codon-amino acid adaptor activity
Parent terms: is a triplet codon-amino acid adaptor activity
